bifid nose with or without anorectal and renal anomalies
Homo sapiens, Harmonizome dataset OMIM Gene-Disease Associations

BNAR syndrome is a very rare multiple congenital anomaly syndrome characterized by a bifid nose (with bulbous nasal tip but not associated with hypertelorism) with or without the presence of anal defects (i.e. anteriorly placed anus, rectal stenosis or atresia) and renal dysplasia (unilateral or bilateral renal agenesis) and without intellectual disability. BNAR syndrome is phenotypically related to Fraser syndrome and oculotrichoanal syndrome (see these terms). (Orphanet Rare Disease Ontology, Orphanet_217266)

Link: http://www.omim.org/entry/608980
Set type: phenotype
Association: gene-phenotype associations by literature evidence for phenotype-causing gene mutations
Measurement: association by literature curation

Genes (1):
FREM1
